# centripetal follicle cell

Organism: Drosophila melanogaster
Source: FlyBase phenotype annotations (phenotypic class, or the anatomical structure affected)

A follicle cell that migrates from the dorso-anterior of the oocyte associated follicular epithelium, in between the nurse cells and the oocyte. These cells are precursors of the operculum.

Genes whose perturbation gives this phenotype (14):
- SCAR (SCAR): SCAR<Δ37> (somatic clone) PMID:26903538
- cher (cheerio): cher<sko> PMID:10477759
- shg (shotgun): shg<R69> (germline clone) PMID:9971747; shg<2> PMID:9112438; shg<R69> (somatic clone) PMID:9971747; 1 more
- Ykt6 (YKT6 v-SNARE): Ykt6<C> (germline clone) PMID:34856414
- kug (kugelei): kug<58D> (somatic clone) PMID:26903538
- kst (karst): kst<unspecified> PMID:10477760
- Abi (Abelson interacting protein): Abi<Δ20> (somatic clone) PMID:26903538
- bun (bunched): bun<unspecified> (somatic clone) PMID:16223477
- sqd (squid): sqd<j4B4> (germline clone) PMID:16291786
- sqh (spaghetti squash): sqh<hs.PE> PMID:8625837
- spoon (spoonbill): spoon<1> (germline clone) PMID:17492752
- N (Notch): N<55e11> (somatic clone) PMID:11390359; N<l1N-ts1> (heat sensitive) PMID:16223477; N<X81K1> (oogenesis, somatic clone) PMID:11390359; 2 more
- fng (fringe): fng<13> (cell non-autonomous, somatic clone) PMID:12399305
- Mef2 (Myocyte enhancer factor 2): Mef2<65> PMID:10518546; Mef2<424> PMID:10518546

Identifier: FBbt:00004906
Synonyms: centripetally migrating follicle cell; CMFC; inwardly migrating follicle cell
Parent terms: is a follicle cell
